microRNA set: NONHSAG050293
Species: Homo sapiens
Database: miEAA, NPInter precursor

microRNAs (1):
- hsa-mir-150
